Organism: Homo sapiens
Source: Harmonizome dataset GO Cellular Component Annotations 2015
Set type: cellular component

Genes (123):
- ACTB (actin beta)
- AGO1 (argonaute RISC component 1)
- AGO2 (argonaute RISC catalytic component 2)
- AGO3 (argonaute RISC catalytic component 3)
- AGO4 (argonaute RISC component 4)
- AJUBA (ajuba LIM protein)
- APOBEC3F (apolipoprotein B mRNA editing enzyme catalytic subunit 3F)
- APOBEC3G (apolipoprotein B mRNA editing enzyme catalytic subunit 3G)
- APOBEC3H (apolipoprotein B mRNA editing enzyme catalytic subunit 3H)
- ASZ1 (ankyrin repeat, SAM and basic leucine zipper domain containing 1)
- ATXN2 (ataxin 2)
- ATXN2L (ataxin 2 like)
- BMAL1 (basic helix-loop-helix ARNT like 1)
- BTBD1 (BTB domain containing 1)
- BTBD2 (BTB domain containing 2)
- BTBD6 (BTB domain containing 6)
- CAPRIN1 (cell cycle associated protein 1)
- CARHSP1 (calcium regulated heat stable protein 1)
- CDC42 (cell division cycle 42)
- CIRBP (cold inducible RNA binding protein)
- CLOCK (clock circadian regulator)
- CNOT1 (CCR4-NOT transcription complex subunit 1)
- CNOT3 (CCR4-NOT transcription complex subunit 3)
- CNOT7 (CCR4-NOT transcription complex subunit 7)
- CNOT9 (CCR4-NOT transcription complex subunit 9)
- CPEB1 (cytoplasmic polyadenylation element binding protein 1)
- DCP1A (decapping mRNA 1A)
- DCP1B (decapping mRNA 1B)
- DCP2 (decapping mRNA 2)
- DDX1 (DEAD-box helicase 1)
- DDX25 (DEAD-box helicase 25)
- DDX3X (DEAD-box helicase 3 X-linked)
- DDX4 (DEAD-box helicase 4)
- DDX6 (DEAD-box helicase 6)
- DHX9 (DExH-box helicase 9)
- DIS3L2 (DIS3 like 3'-5' exoribonuclease 2)
- DYNC1I1 (dynein cytoplasmic 1 intermediate chain 1)
- EDC3 (enhancer of mRNA decapping 3)
- EDC4 (enhancer of mRNA decapping 4)
- EIF2S1 (eukaryotic translation initiation factor 2 subunit alpha)
- EIF4E (eukaryotic translation initiation factor 4E)
- FMR1 (fragile X messenger ribonucleoprotein 1)
- G3BP1 (G3BP stress granule assembly factor 1)
- GRB7 (growth factor receptor bound protein 7)
- HENMT1 (HEN methyltransferase 1)
- HNRNPU (heterogeneous nuclear ribonucleoprotein U)
- IGF2BP1 (insulin like growth factor 2 mRNA binding protein 1)
- INA (internexin neuronal intermediate filament protein alpha)
- IQGAP1 (IQ motif containing GTPase activating protein 1)
- KHSRP (KH-type splicing regulatory protein)
- LARP4B (La ribonucleoprotein 4B)
- LIMD1 (LIM domain containing 1)
- LIN28A (lin-28 RNA binding posttranscriptional regulator A)
- LSM1 (LSM1 homolog, mRNA degradation associated)
- LSM14A (LSM14A mRNA processing body assembly factor)
- LSM6 (LSM6 homolog, U6 small nuclear RNA and mRNA degradation associated)
- MAEL (maelstrom spermatogenic transposon silencer)
- MAPT (microtubule associated protein tau)
- MBNL1 (muscleblind like splicing regulator 1)
- MEX3A (mex-3 RNA binding family member A)
- MEX3B (mex-3 RNA binding family member B)
- MOV10 (Mov10 RNA helicase)
- MYH1 (myosin heavy chain 1)
- NANOS2 (nanos C2HC-type zinc finger 2)
- NANOS3 (nanos C2HC-type zinc finger 3)
- NOCT (nocturnin)
- NUCLEOLIN (nucleolin multifunctional protein)
- OGFOD1 (2-oxoglutarate and iron dependent oxygenase domain containing 1)
- PABPC1 (poly(A) binding protein cytoplasmic 1)
- PABPC4 (poly(A) binding protein cytoplasmic 4)
- PAN2 (poly(A) specific ribonuclease subunit PAN2)
- PAN3 (poly(A) specific ribonuclease subunit PAN3)
- PATL1 (PAT1 homolog 1, processing body mRNA decay factor)
- PATL2 (PAT1 homolog 2)
- PIWIL1 (piwi like RNA-mediated gene silencing 1)
- PIWIL2 (piwi like RNA-mediated gene silencing 2)
- PIWIL4 (piwi like RNA-mediated gene silencing 4)
- PNRC2 (proline rich nuclear receptor coactivator 2)
- POLR2D (RNA polymerase II subunit D)
- POLR2G (RNA polymerase II subunit G)
- PQBP1 (polyglutamine binding protein 1)
- PSMA2 (proteasome 20S subunit alpha 2)
- PSMA4 (proteasome 20S subunit alpha 4)
- PSMA6 (proteasome 20S subunit alpha 6)
- PSMC2 (proteasome 26S subunit, ATPase 2)
- PSMC3 (proteasome 26S subunit, ATPase 3)
- PUM2 (pumilio RNA binding family member 2)
- RAC1 (Rac family small GTPase 1)
- RBM4 (RNA binding motif protein 4)
- RC3H1 (ring finger and CCCH-type domains 1)
- RC3H2 (ring finger and CCCH-type domains 2)
- ROCK2 (Rho associated coiled-coil containing protein kinase 2)
- RPL28 (ribosomal protein L28)
- RPL6 (ribosomal protein L6)
- RPLP0 (ribosomal protein lateral stalk subunit P0)
- RPS4X (ribosomal protein S4 X-linked)
- RPS6 (ribosomal protein S6)
- SQSTM1 (sequestosome 1)
- STAU1 (staufen double-stranded RNA binding protein 1)
- TDRD1 (tudor domain containing 1)
- TDRD5 (tudor domain containing 5)
- TDRD6 (tudor domain containing 6)
- TDRD7 (tudor domain containing 7)
- TDRD9 (tudor domain containing 9)
- TDRKH (tudor and KH domain containing)
- TIA1 (TIA1 cytotoxic granule associated RNA binding protein)
- TIAL1 (TIA1 cytotoxic granule associated RNA binding protein like 1)
- TNRC6A (trinucleotide repeat containing adaptor 6A)
- TNRC6B (trinucleotide repeat containing adaptor 6B)
- TOP1 (DNA topoisomerase I)
- TRIM21 (tripartite motif containing 21)
- TRIM5 (tripartite motif containing 5)
- TRIM71 (tripartite motif containing 71)
- TUBA1A (tubulin alpha 1a)
- TUBB (tubulin beta class I)
- UHMK1 (U2AF homology motif kinase 1)
- UPF1 (UPF1 RNA helicase and ATPase)
- WTIP (WT1 interacting protein)
- XRN1 (5'-3' exoribonuclease 1)
- YBX1 (Y-box binding protein 1)
- YTHDF2 (YTH N6-methyladenosine RNA binding protein F2)
- ZC3H12D (zinc finger CCCH-type containing 12D)
- ZFP36 (ZFP36 zinc finger CCCH-type)

Gene list: ribonucleoprotein granule
A non-membranous macromolecular complex containing proteins and translationally silenced mRNAs. RNA granules contain proteins that control the localization, stability, and translation of their RNA cargo. Different types of RNA granules (RGs) exist, depending on the cell type and cellular conditions. (Gene Ontology, GO_0035770)
Link: http://amigo.geneontology.org/amigo/term/GO:0035770
